# N-acetylglucosaminylphosphatidylinositol deacetylase activity

Organism: Dictyostelium discoideum
Source: Gene Ontology annotations
Aspect: molecular function
Evidence codes: IBA biological aspect of ancestor; IEA electronic annotation; ISS sequence or structural similarity

Catalysis of the reaction: N-acetyl-D-glucosaminylphosphatidylinositol + H2O = D-glucosaminylphosphatidylinositol + acetate. This reaction is the second step of the biosynthesis of glycosylphosphatidylinositol (GPI), used to anchor various eukaryotic proteins to the cell-surface membrane.

Genes annotated directly (1):
- pigL (phosphatidylinositol glycan, class L): enables, IEA; ISS; IBA

Identifier: GO:0000225
Parent terms: is a hydrolase activity, acting on carbon-nitrogen (but not peptide) bonds, in linear amides; is a deacetylase activity
